GO term: endocytic recycling
Species: Canis lupus familiaris
Database: Gene Ontology annotations
Description: The directed movement of membrane-bounded vesicles from endosomes back to the plasma membrane, a trafficking pathway that promotes the recycling of internalized transmembrane proteins.
Identifier: GO:0032456
Synonyms: retrograde transport, endosome to plasma membrane
Parent terms: is a endosomal transport; is a vesicle-mediated transport to the plasma membrane
Child terms with annotated genes: slow endocytic recycling (1); endosome to plasma membrane protein transport (16)
Aspect: biological process
Evidence codes: IBA biological aspect of ancestor; IDA direct assay; IEA electronic annotation; IMP mutant phenotype; ISS sequence or structural similarity

Genes annotated directly (6):
- MYO1D (myosin ID): involved in, IDA PMID:11208135
- RAB13 (RAB13, member RAS oncogene family): involved in, IMP PMID:18094055; ISS; IBA
- RAB8A (RAB8A, member RAS oncogene family): involved in, IMP PMID:18094055
- VPS35L (VPS35 endosomal protein sorting factor like): involved in, IEA; IBA
- VPS50 (VPS50 subunit of EARP/GARPII complex): involved in, IEA; IBA
- VPS52 (VPS52 subunit of GARP complex): involved in, ISS; IBA; IEA

Genes annotated directly: involved in, IBA; IEA (24):
A0A8I3M9M7, A0A8I3MYL0, A0A8I3S2R9, ANKRD27, ARL4C, CCDC22, DENND1A, DENND1B, EHD1, EHD3, EHD4, HGS, LMTK2, MICALL1, PTPN23, RAB11FIP3, RAB11FIP4, SNX17, SNX27, SNX31, SNX7, VAMP4, VPS51, WASHC1

Genes annotated directly: involved in, IEA (16):
CCDC93, DENND1C, EHD2, RAB11A, RAB14, RAB17, SEC16A, SNX12, SNX3, SNX30, SNX4, STX16, VPS26C, VPS35, VPS53, WIPF3

Genes annotated directly: involved in, IBA (6):
- EHBP1 (EH domain binding protein 1)
- LOC100686869 (ras-related protein Rab-13-like)
- MICALL2 (MICAL like 2)
- RAB12 (RAB12, member RAS oncogene family)
- RAB35 (RAB35, member RAS oncogene family)
- VPS54 (VPS54 subunit of GARP complex)

Further genes annotated to more specific terms (14):
- ARHGAP44 (Rho GTPase activating protein 44)
- ATP6AP1 (ATPase H+ transporting accessory protein 1)
- ERBIN (erbb2 interacting protein)
- GRIP1 (glutamate receptor interacting protein 1)
- GRIP2 (glutamate receptor interacting protein 2)
- GRIPAP1 (GRIP1 associated protein 1)
- LRRC1 (leucine rich repeat containing 1)
- LRRC7 (leucine rich repeat containing 7)
- RAB7A (RAB7A, member RAS oncogene family)
- SCRIB (scribble planar cell polarity protein)
- SNAP23 (synaptosome associated protein 23)
- SORL1 (sortilin related receptor 1)
- TAX1BP3 (Tax1 binding protein 3)
- TRARG1 (trafficking regulator of GLUT4 (SLC2A4) 1)
